Disease: X-linked Aarskog syndrome
Species: Homo sapiens
Database: Rat Genome Database disease ontology annotations
Description: A syndromic X-linked intellectual disability affects a person's height, muscles, skeleton, genitals, and appearance of the face.
Identifier: DOID:6683
Synonyms: Greig's syndrome
Parent terms: is a syndromic X-linked intellectual disability; is a X-linked recessive disease; is a Aarskog syndrome
Evidence codes: IAGP association of genotype and phenotype

Genes annotated directly (1):
- FGD1 (FYVE, RhoGEF and PH domain containing 1): IAGP from ClinVar; IAGP from OMIM; IAGP from ClinVar PMID:000740980; 8 more
